establishment of protein localization to endoplasmic reticulum membrane (GO:0097051)
Homo sapiens, miEAA, GO Annotations indirect mature

microRNAs (131):
- hsa-miR-6849-5p
- hsa-miR-3923
- hsa-miR-590-3p
- hsa-miR-103a-3p
- hsa-miR-30a-5p
- hsa-miR-2681-5p
- hsa-miR-143-5p
- hsa-miR-93-5p
- hsa-miR-599
- hsa-miR-6741-3p
- hsa-miR-135a-5p
- hsa-miR-20b-5p
- hsa-miR-877-3p
- hsa-miR-4789-3p
- hsa-miR-519b-3p
- hsa-miR-22-5p
- hsa-miR-4654
- hsa-miR-4446-5p
- hsa-miR-5011-5p
- hsa-miR-519c-3p
- hsa-miR-6890-3p
- hsa-miR-106a-5p
- hsa-miR-2116-5p
- hsa-miR-656-3p
- hsa-miR-7-1-3p
- hsa-miR-30e-5p
- hsa-miR-5691
- hsa-miR-196a-3p
- hsa-miR-6787-3p
- hsa-miR-4520-3p
- hsa-miR-595
- hsa-miR-142-5p
- hsa-miR-5698
- hsa-miR-5197-3p
- hsa-miR-1307-3p
- hsa-miR-7852-3p
- hsa-miR-7-2-3p
- hsa-miR-377-3p
- hsa-miR-4786-5p
- hsa-miR-519d-3p
- hsa-miR-302c-5p
- hsa-miR-186-5p
- hsa-miR-30d-5p
- hsa-miR-4438
- hsa-miR-6716-5p
- hsa-miR-495-3p
- hsa-miR-3681-5p
- hsa-miR-5693
- hsa-miR-3149
- hsa-miR-135b-5p
- hsa-miR-5006-3p
- hsa-miR-526b-5p
- hsa-miR-375-3p
- hsa-miR-148a-3p
- hsa-miR-3652
- hsa-miR-136-3p
- hsa-miR-204-5p
- hsa-miR-526b-3p
- hsa-miR-1244
- hsa-miR-3680-3p
- hsa-miR-1304-3p
- hsa-miR-450b-5p
- hsa-miR-17-5p
- hsa-miR-3691-5p
- hsa-miR-20a-5p
- hsa-miR-769-5p
- hsa-miR-129-5p
- hsa-miR-3672
- hsa-miR-4707-3p
- hsa-miR-5047
- hsa-miR-519a-3p
- hsa-miR-451b
- hsa-miR-507
- hsa-miR-4797-5p
- hsa-miR-5688
- hsa-miR-6516-5p
- hsa-miR-6513-3p
- hsa-miR-4735-5p
- hsa-miR-4430
- hsa-miR-6864-3p
- hsa-miR-4755-5p
- hsa-miR-7156-3p
- hsa-miR-6805-3p
- hsa-miR-545-3p
- hsa-miR-6789-3p
- hsa-miR-504-3p
- hsa-miR-6499-3p
- hsa-miR-107
- hsa-let-7b-5p
- hsa-miR-140-5p
- hsa-miR-4677-5p
- hsa-miR-759
- hsa-miR-6507-3p
- hsa-miR-106b-5p
- hsa-miR-623
- hsa-miR-1301-3p
- hsa-miR-7151-3p
- hsa-miR-211-5p
- hsa-miR-1233-5p
- hsa-miR-557
- hsa-let-7c-5p
- hsa-miR-122-5p
- hsa-miR-329-5p
- hsa-miR-432-3p
- hsa-miR-3145-3p
- hsa-miR-3194-3p
- hsa-miR-325
- hsa-miR-6778-5p
- hsa-miR-4703-3p
- hsa-miR-4769-5p
- hsa-miR-889-5p
- hsa-miR-190a-3p
- hsa-miR-8485
- hsa-miR-4638-5p
- hsa-miR-4775
- hsa-miR-34a-5p
- hsa-miR-5590-3p
- hsa-miR-3135b
- hsa-miR-4668-3p
- hsa-miR-30b-5p
- hsa-miR-4648
- hsa-miR-323a-3p
- hsa-miR-4258
- hsa-miR-124-3p
- hsa-miR-30c-5p
- hsa-miR-5582-5p
- hsa-miR-374a-3p
- hsa-miR-6832-3p
- hsa-miR-4284
- hsa-miR-26b-5p
- hsa-miR-299-5p
